# Lung v1-L2-Mucous

Organism: Homo sapiens
Source: Enrichr library Azimuth 2023
Set type: marker genes of a cell type
Resource: https://azimuth.hubmapconsortium.org/

Genes (9):
BPIFB1, LCN2, MSMB, MUC5B, RARRES1, SAA1, SCGB1A1, SLPI, WFDC2
